# P-TEFb complex binding

Organism: Homo sapiens
Source: Gene Ontology annotations
Aspect: molecular function
Evidence codes: IBA biological aspect of ancestor; IDA direct assay

Binding to a P-TEFb complex.

Genes annotated directly (4):
- BRD4 (bromodomain containing 4): enables, IDA PMID:17690245; IDA PMID:24360279
- HEXIM1 (HEXIM P-TEFb complex subunit 1): enables, IDA PMID:18249148; IDA PMID:18483487; IDA PMID:28431135
- JMJD6 (jumonji domain containing 6, arginine demethylase and lysine hydroxylase): enables, IDA PMID:24360279; IBA
- TAF7 (TATA-box binding protein associated factor 7): enables, IDA PMID:18391197

Identifier: GO:0106140
Parent terms: is a protein-containing complex binding
